Gene set: IRF1 19129219 ChIP-ChIP H3396 Human
Species: Homo sapiens
Database: Enrichr library ChEA 2022
Study: PMID:19129219
Set type: target genes near binding peaks of a transcription factor in ChIP experiments
Resource: https://maayanlab.cloud/chea3/

Genes (136):
AARSD1, AASS, ACBD6, ACP2, AKAP12, ALDH4A1, ALK, ARHGEF11, ARNT, ASNSD1, ATF3, ATP6V1E1, BARD1, BRIP1, CCNT2, CD226, CD48, CDCA8, CHAC1, CHAF1B, CHD9, CHRM5, CLK1, CNOT4, CREB3L1,
CSRP1, CTDSPL2, CYB5D2, CYP1A1, DCC, DDX17, DHRS13, DOCK2, DUSP6, EXOC5, FBN3, FBXL18, FBXO4, FBXO43, FRMD6, FUT8, FXN, FXR2, GAPDHS, GFOD1, GLYATL1, GLYCTK, GOLPH3, HBS1L, HEG1,
HELZ, HK1, HLA-DQA1, HLA-E, HPGD, HSPH1, ILK, INTS2, KCNT2, KCTD7, LCMT1, MC5R, MCM7, MIPEP, MLPH, NCOR1, NFATC2IP, NIPSNAP1, NLGN1, NSMCE2, NSUN4, NUDT4, OAS3, ONECUT3, PCNA,
PDE4B, PEPD, PI4K2B, PICALM, PIGG, PISD, PLAGL1, POLR1B, POU6F2, PRELID2, PSMA6, PTPN3, PTPN4, PTPRN2, RAB11A, RAB11B, RAB2B, RARB, RASSF5, RBMX, RFFL, RGS13, RGS20, RNF168, RNPS1,
RPL24, RPL34, RPSA, SAMD13, SIX3, SLC1A2, SLC25A29, SLC2A2, SNTB1, SPAG1, STAG2, STEAP4, STXBP5L, TBX3, TCF7L1, TMEFF1, TMEM119, TMEM65, TOR1AIP1, TRHDE, TUBB2A, TXN2, UNC13C, UNG, VEZT,
WDR18, WDR5, YPEL2, ZBTB5, ZIC3, ZKSCAN3, ZNF26, ZNF333, ZNF425, ZNF502, ZNF77
